CDP reductase activity
Schizosaccharomyces pombe, Gene Ontology annotations

Catalysis of the reaction: dCDP + thioredoxin disulfide + H2O = CDP + thioredoxin.

Identifier: GO:0051063
Parent terms: is a ribonucleoside-diphosphate reductase activity, thioredoxin disulfide as acceptor
Aspect: molecular function
Evidence codes: IDA direct assay

Genes annotated directly (2):
- suc22 (ribonucleotide reductase small subunit Suc22): contributes to, IDA PMID:16317005
- cdc22 (ribonucleoside reductase large subunit Cdc22): contributes to, IDA (part of dCDP biosynthetic process) PMID:16317005
